response to platelet-derived growth factor
Homo sapiens, Harmonizome dataset GO Biological Process Annotations

Any process that results in a change in state or activity of a cell or an organism (in terms of movement, secretion, enzyme production, gene expression, etc.) as a result of a platelet-derived growth factor stimulus. (Gene Ontology, GO_0036119)

Link: http://amigo.geneontology.org/amigo/term/GO:0036119
Set type: biological process
Association: gene-biological process associations from curated gene annotations
Measurement: association by literature curation

Genes (10):
CCL2 FER FYN HAS1 HAS2 HYAL1 IQGAP1 PDGFRB SRC YES1
